WNT2B
Homo sapiens, miEAA, miRTarBase mature

microRNAs (35):
- hsa-miR-122-3p
- hsa-miR-1227-3p
- hsa-miR-1256
- hsa-miR-148a-3p
- hsa-miR-148b-3p
- hsa-miR-152-3p
- hsa-miR-1976
- hsa-miR-2355-5p
- hsa-miR-3064-3p
- hsa-miR-3199
- hsa-miR-324-3p
- hsa-miR-3613-3p
- hsa-miR-3619-3p
- hsa-miR-365a-5p
- hsa-miR-365b-5p
- hsa-miR-4258
- hsa-miR-4279
- hsa-miR-432-3p
- hsa-miR-4438
- hsa-miR-4693-3p
- hsa-miR-4707-3p
- hsa-miR-4722-3p
- hsa-miR-4776-5p
- hsa-miR-5004-3p
- hsa-miR-603
- hsa-miR-6727-3p
- hsa-miR-6747-3p
- hsa-miR-6757-3p
- hsa-miR-6778-3p
- hsa-miR-6789-3p
- hsa-miR-7151-3p
- hsa-miR-7850-5p
- hsa-miR-8052
- hsa-miR-8485
- hsa-miR-93-5p
